# SRP-dependent cotranslational protein targeting to membrane, translocation

Organism: Sus scrofa
Source: Gene Ontology annotations
Aspect: biological process
Evidence codes: IBA biological aspect of ancestor; IEA electronic annotation

The process during cotranslational membrane targeting wherein proteins move across a membrane. SRP and its receptor initiate the transfer of the nascent chain across the endoplasmic reticulum (ER) membrane; they then dissociate from the chain, which is transferred to a set of transmembrane proteins, collectively called the translocon. Once the nascent chain translocon complex is assembled, the elongating chain passes directly from the large ribosomal subunit into the centers of the translocon, a protein-lined channel within the membrane. The growing chain is never exposed to the cytosol and does not fold until it reaches the ER lumen.

Genes annotated directly (3):
- SRP14 (signal recognition particle 14): involved in, IBA
- SEC61B (SEC61 translocon subunit beta): involved in, IBA
- SEC61A1 (SEC61 translocon subunit alpha 1): involved in, IBA; IEA

Genes annotated directly: involved in, IEA (4):
- SEC61G (SEC61 translocon subunit gamma)
- TRAM1 (translocation associated membrane protein 1)
- TRAM1L1 (translocation associated membrane protein 1 like 1)
- TRAM2 (translocation associated membrane protein 2)

Identifier: GO:0006616
Synonyms: SRP-dependent cotranslational membrane targeting, translocation; SRP-dependent cotranslational protein-membrane targeting, translocation; translocation during SRP-dependent cotranslational protein targeting to membrane
Parent terms: is a intracellular protein transmembrane transport; part of SRP-dependent cotranslational protein targeting to membrane
